GUCY2D-related dominant retinopathy
Homo sapiens, GenCC gene-disease validity submissions

Identifier: MONDO:0100441

Genes (1):
- GUCY2D (guanylate cyclase 2D, retinal): definitive (autosomal dominant, ClinGen) PMID:1356371 PMID:9618177; strong (autosomal dominant, PanelApp Australia) PMID:35205358 PMID:35314386
